Organism: Homo sapiens
Source: Rat Genome Database disease ontology annotations
Evidence codes: IAGP association of genotype and phenotype; ISS sequence or structural similarity

Genes annotated directly (1):
- NKX2-5 (NK2 homeobox 5): IAGP from ClinVar; IAGP from OMIM; IAGP from ClinVar PMID:10587520; 12 more

Disease: atrial heart septal defect 7
An atrial heart septal defect that has material basis in heterozygous mutation in the NKX2-5 gene on chromosome 5q35.
Identifier: DOID:0110112
Synonyms: ASD7; ASD with or without atrioventricular conduction defects; ATRIAL SEPTAL DEFECT 7; ATRIAL SEPTAL DEFECT 7 WITH OR WITHOUT ATRIOVENTRICULAR CONDUCTION DEFECTS; atrial septal defect 7, with or without AV conduction defects; atrial septal defect-atrioventricular conduction defects syndrome
Parent terms: is a autosomal dominant disease; is a atrioventricular block; is a atrial heart septal defect; is a Atrial Septal Defect with Atrioventricular Conduction Defects
